# PMC5651844-41467 2017 1173 MOESM5 ESM.xlsx-Down Genes shY2-1-Supplementary Data 1 Down Regulated Genes In ShY2 KD Cells

Organism: Homo sapiens
Source: Enrichr library Rummagene signatures
Set type: gene sets mined from supplementary tables of open-access papers
Resource: https://rummagene.com/

Labelled down (1631):
A4GALT, AADAT, AASDHPPT, ABCB10, ABCD3, ABHD10, ABHD11, ABHD17C, ABHD6, ABRAXAS1, ACAD9, ACADSB, ACD, ACER3, ACO2, ACOT7, ACSL1, ACTG1, ACTL6A, ACTR5, ACYP1, ADAMTS6, ADD2, ADSS2, AFAP1,
AFAP1L1, AFDN, AGO2, AHCYL1, AHI1, AHNAK, AHNAK2, AHSA1, AK5, AKAP1, ALDH1B1, ALG10, ALG10B, ALKBH8, ALYREF, AMD1, AMZ2, ANGEL2, ANKH, ANKRD46, ANKRD9, ANLN, ANP32E, ANXA2R, AOX1,
AP1M1, AP2A1, AP3S1, AP4E1, APEX1, APEX2, APLN, APOLD1, ARF6, ARHGAP11A, ARHGAP22, ARHGAP33, ARHGAP39, ARHGEF39, ARID1A, ARID2, ARL1, ARL15, ARL4A, ARL5A, ARL5B, ARL6IP6, ARMC2, ARMCX1, ARPC4,
ARPC5, ARPIN, ASB1, ASF1B, ASPM, ASRGL1, ATAD2, ATAD3A, ATAD3B, ATAD3C, ATAD5, ATG4C, ATP1A3, ATP23, ATP5F1C, ATP5MC3, ATP6V1C1, AURKA, AURKAIP1, AURKB, AXL, AZIN1, B3GALT9, B3GLCT, B3GNT5,
BAG5, BANF1, BAP1, BARD1, BATF3, BAX, BCCIP, BCKDK, BCL2, BCL2L2, BEND3, BIRC5, BLM, BLOC1S1, BLTP2, BLVRA, BMP6, BNC2, BOLA3, BORA, BORCS8, BPNT2, BRCA1, BRCA2, BRI3BP,
BRIP1, BRME1, BTBD10, BTF3, BTG3, BTN2A1, BTN2A2, BTN2A3P, BUB1, BUB1B, BUB3, BZW1, C1QL1, C1QL4, CA2, CABYR, CACTIN, CACYBP, CALM1, CALM3, CAMK2N2, CANT1, CAPNS1, CAPRIN1, CARD10,
CASP6, CASP8AP2, CASZ1, CAV1, CBFB, CBR1, CBR3, CBX2, CBX3, CCDC124, CCDC138, CCDC14, CCDC15, CCDC150, CCDC167, CCDC18, CCDC34, CCDC47, CCDC59, CCDC61, CCDC86, CCHCR1, CCNA1, CCNA2, CCNB1,
CCNB2, CCND1, CCNE2, CCNF, CCP110, CCT2, CCT4, CCT6A, CCT7, CD9, CDC20, CDC25C, CDC27, CDC45, CDC6, CDC7, CDCA2, CDCA3, CDCA4, CDCA5, CDCA7, CDCA7L, CDCA8, CDCP1, CDK1,
CDK11A, CDK11B, CDK12, CDK14, CDK2, CDKN2C, CDKN3, CDR2L, CDT1, CDV3, CENPA, CENPE, CENPF, CENPH, CENPI, CENPK, CENPN, CENPO, CENPP, CENPS, CENPS-CORT, CENPU, CENPW, CENPX, CEP128,
CEP135, CEP152, CEP43, CEP55, CEP57, CEP57L1, CEP78, CEP89, CEP97, CETN3, CFAP298, CFL1, CGNL1, CHAF1A, CHAF1B, CHCHD2, CHCHD2P9, CHD7, CHEK1, CHML, CHRNA5, CHST10, CHST12, CHST14, CHTF18,
CHUK, CHURC1-FNTB, CIP2A, CIT, CKAP2, CKAP2L, CKB, CKS1B, CKS2, CLMN, CLP1, CLSPN, CLUH, CMAS, CMC1, CMTM4, CMTR2, CNDP2, CNOT11, COBLL1, COG4, COL7A1, COMMD4, COPS6, COPS7B,
COPS8, CORO1A, COX11, COX17, COX18, COX7B, COX8A, COXFA4, CPAP, CPEB4, CPNE1, CPNE2, CPSF2, CPSF3, CPSF4, CRACD, CREB3L4, CREBZF, CRLF3, CRYBG1, CRYZ, CSNK1A1, CSNK1E, CSRP2, CSTF2,
CTCFL, CTSB, CTU2, CUL1, CUL4A, CWC15, CYB5B, CYCS, CYP4V2, CYREN, CYTH1, DARS1, DARS2, DAZAP1, DAZAP2, DBF4, DCLRE1A, DCLRE1B, DCTPP1, DDB2, DDIAS, DDN, DDX11, DDX11L8, DDX12P,
DDX21, DDX39A, DDX39B, DEK, DENND11, DEPDC1, DEPDC1B, DEPDC7, DERL3, DFFA, DHFR, DHFR2, DHODH, DHX15, DIMT1, DKK1, DLAT, DLGAP5, DLL3, DMAC2, DMC1, DNA2, DNAAF3, DNAAF5, DNAAF9,
DNAJA1, DNAJC9, DNMT1, DNTTIP2, DOK3, DPH2, DPY19L1, DPY19L3, DPYSL3, DPYSL5, DR1, DRAP1, DSCC1, DSN1, DTD2, DTL, DTYMK, DUSP7, DUT, DYNC1I2, DYNC2I2, DZIP1L, E2F2, E2F8, EAF2,
EBNA1BP2, ECSIT, ECT2, EEF1E1, EFHD2, EHD4, EID2, EID3, EIF2A, EIF2B4, EIF2S1, EIF3D, EIF3E, EIF3G, EIF3M, EIF4A3, ELOF1, ELOVL2, EME1, EMP1, EMP2, EMSY, ENDOD1, ENHO, ENO1,
ENPP1, EPM2AIP1, ERCC6L, ERF, ERI1, ERI2, ERLIN1, ERO1A, ERRFI1, ESCO2, ESPL1, ETAA1, EXO1, EXOSC2, EXOSC3, EXOSC8, EXOSC9, EXTL3, EZH2, F12, F2RL1, FAABTP, FABP5, FABP5P3, FAF2,
FAM111A, FAM120B, FAM133A, FAM133B, FAM169A, FAM81A, FANCA, FANCB, FANCD2, FANCE, FANCG, FANCI, FAR1, FARSB, FASTKD1, FASTKD3, FBL, FBXL6, FBXO17, FBXO3, FBXO30, FBXO43, FBXO48, FBXO5, FCF1,
FDXACB1, FDXR, FEN1, FERMT1, FEZ2, FGF5, FH, FHIP2A, FHL2, FIGNL1, FJX1, FLII, FLNA, FLT4, FNTB, FOSL1, FOXD2, FOXM1, FPGT, FRA10AC1, FRMD6, FUBP1, FUS, FUT4, FZD1,
G2E3, GABBR1, GAR1, GART, GAS2L3, GCA, GCH1, GEMIN4, GEMIN6, GEN1, GINS1, GINS2, GINS3, GINS4, GJC1, GLCCI1, GLCE, GLDC, GLI1, GLIS3, GLO1, GLRX3, GMCL1, GMCL2, GMFB,
GMNN, GNAZ, GNB1L, GNB3, GNB4, GNG4, GOLM1, GOSR1, GPN3, GPR161, GPR180, GPR19, GPRIN1, GPSM2, GRB14, GRK3, GRPEL1, GSPT1, GSPT2, GTF2A2, GTF2H2, GTF2H2C, GTF2H2C_2, GTF2H5, GTF3A,
GTPBP3, GTSE1, H1-10, H2AX, H2AZ1, H2AZ2, HABP4, HADH, HASPIN, HAT1, HAUS1, HAUS2, HAUS4, HAUS5, HAUS6, HAUS7, HDAC4, HDDC3, HEATR1, HECA, HEG1, HELLS, HILPDA, HINT3, HIRIP3,
HJURP, HLX, HMCES, HMGA1, HMGA2, HMGB1, HMGB2, HMGB3, HMGCR, HMGN2, HMGN5, HMMR, HNRNPA0, HNRNPA1, HNRNPA1L2, HNRNPA1L3, HNRNPA2B1, HNRNPA3, HNRNPAB, HNRNPC, HNRNPCL1, HNRNPCL2, HNRNPCL4, HNRNPD, HNRNPDL,
HNRNPF, HNRNPH1, HNRNPH3, HNRNPM, HNRNPR, HNRNPU, HOXB2, HOXB4, HOXC10, HPDL, HPRT1, HROB, HS3ST3A1, HS6ST1, HSF2, HSP90AA1, HSP90AA4P, HSPA14, HSPA2, HSPA4, HSPA4L, HSPB1, HSPD1, HSPE1, HSPH1,
HTR1D, HTRA2, HYDIN, HYLS1, IFT122, IFT22, IFT80, IKBIP, IL7, ILF2, ILF3, IMPA1, IMPA2, IMPDH2, INCENP, INPP5F, INSYN2B, INTS15, INTS8, IPMK, IQGAP3, IRAK1, IREB2, IRF2BP2, IRX3,
IRX5, ISOC1, ITGB3BP, ITGB5, JAM3, JTB, KARS1, KAT2A, KBTBD2, KCNA6, KCNAB3, KCNIP3, KCNMB4, KCTD12, KHK, KIAA1191, KIAA1549L, KIF11, KIF14, KIF15, KIF18A, KIF18B, KIF20A, KIF20B, KIF22,
KIF23, KIF24, KIF2C, KIF3A, KIF4A, KIF4B, KIF5A, KIF5C, KIFC1, KLF13, KLF6, KLF7, KLHL15, KLHL17, KLHL8, KNL1, KNSTRN, KNTC1, KPNA2, KPNA3, KPNA6, KRR1, KRT18, LAP3, LAS1L,
LBR, LCMT2, LDAH, LDHA, LDLRAD3, LEF1, LGALS1, LHX2, LIG1, LIN7A, LIN9, LLPH, LMNB1, LMNB2, LONP2, LRFN1, LRFN4, LRP11, LRP12, LRP8, LRR1, LRRC20, LRRC40, LRRC45, LRRC46,
LRRC58, LRRC8A, LRRC8C, LRRC8D, LRRCC1, LRRFIP1, LRRIQ3, LSM11, LSM2, LSM4, LSM5, LSM8, LUC7L3, LYAR, LZIC, MAD2L1, MAD2L2, MAGEA1, MAGEA10, MAGEA11, MAGEA12, MAGEA2, MAGEA2B, MAGEA3, MAGEA4,
MAGEA6, MAGEA8, MAGEA9, MAGEA9B, MAK16, MAMSTR, MAN1A1, MAP1A, MAP3K9, MAPDA, MAPK1, MAPK1IP1L, MAPK6, MAPKAP1, MARCKSL1, MASTL, MAT2A, MBD4, MBOAT1, MCAT, MCM10, MCM2, MCM3, MCM4, MCM5,
MCM6, MCM7, MCM8, MCMBP, MCOLN2, MCTS1, MCUB, MDC1, MED22, MED28, MEIOC, MELK, MERTK, METTL1, METTL13, METTL17, METTL2A, METTL2B, MFSD6, MGME1, MIF4GD, MIPEP, MIS18A, MIS18BP1, MISP3,
MKI67, MKS1, MMD, MMP14, MMS22L, MND1, MNS1, MOK, MORN2, MPHOSPH10, MRE11, MRFAP1, MRFAP1L1, MRI1, MRM2, MRM3, MRPL12, MRPL13, MRPL15, MRPL19, MRPL34, MRPL35, MRPL39, MRPL46, MRPL47,
MRPL50, MRPL57, MRPS11, MRPS16, MRPS17, MRPS23, MRPS24, MRPS28, MRPS31, MRPS7, MRTO4, MSANTD3, MSH2, MSH5, MSH6, MSMO1, MSX1, MTBP, MTCH1, MTERF3, MTFP1, MTFR2, MTHFD1, MTMR11, MTPN,
MTUS1, MXD3, MYB, MYBL2, MZT1, NAA15, NAA40, NAA50, NABP2, NACA, NAF1, NANP, NARS2, NASP, NAT10, NCAPD2, NCAPD3, NCAPG, NCAPG2, NCAPH, NCAPH2, NDC1, NDC80, NDOR1, NDUFAF3,
NDUFB1, NDUFB6, NDUFS3, NECTIN1, NEDD1, NEIL3, NEK2, NEK4, NEMP1, NET1, NEURL1B, NFIB, NFYB, NGDN, NGEF, NHLRC2, NIF3L1, NIN, NIP7, NIPA1, NKIRAS2, NKX2-4, NLN, NLRP2, NLRP7,
NME6, NME7, NOC2L, NOC3L, NOL10, NOLC1, NOM1, NOP2, NOP56, NOP58, NOPCHAP1, NOTCH1, NPHP1, NPM1, NRARP, NRBP1, NRG1, NRGN, NRM, NSD2, NSMCE4A, NT5C3B, NT5M, NTAQ1, NTHL1,
NUBPL, NUCKS1, NUDC, NUDCD2, NUDT1, NUDT10, NUDT11, NUDT15, NUDT6, NUF2, NUP107, NUP153, NUP155, NUP35, NUP37, NUP43, NUP50, NUP58, NUP62, NUP62CL, NUP85, NUS1, NUSAP1, NXT1, NXT2,
OBI1, ODAD2, ODF2, OGFOD1, OIP5, OMA1, ORC1, ORC5, OSBPL8, OSGEPL1, OTUB2, OTUD6B, OXA1L, OXCT1, P4HA2, PA2G4, PABIR2, PABPC4, PACRGL, PAFAH1B2, PAICS, PALM3, PAOX, PAQR4, PAQR5,
PARP1, PARP2, PARPBP, PASK, PAXX, PBK, PCBP1, PCDHB6, PCGF5, PCLAF, PCNA, PCOLCE, PCYOX1L, PDCL, PDE12, PDE4A, PDK3, PDSS1, PDSS2, PERP, PES1, PEX12, PFAS, PFDN4, PFDN6,
PFKP, PFN1, PGAM1, PGAM4, PGGHG, PHB1, PHB2, PHF5A, PHF7, PIF1, PIGM, PIK3CB, PIK3CG, PIK3R1, PITPNA, PKMYT1, PKN3, PLAU, PLCE1, PLEKHA3, PLEKHG2, PLEKHJ1, PLGRKT, PLK1, PLK4,
PM20D2, PMAIP1, PMS1, PNMA1, PNO1, POC1A, PODXL, POLA1, POLA2, POLD1, POLD2, POLD3, POLE, POLE2, POLH, POLQ, POLR1E, POLR1G, POLR1H, POMGNT1, POMK, POP4, POP7, POU3F2, PPA1,
PPARGC1B, PPIL1, PPIP5K2, PPM1E, PPP1R14A, PPP1R26, PPP1R35, PPP1R3B, PPP2R3B, PPP4R4, PPP5C, PRC1, PRDM13, PRDM8, PRDX4, PREB, PREP, PRIM1, PRIM2, PRKAR2B, PRMT6, PRP4K, PRPF19, PRPF3, PRPS2,
PRR11, PRSS53, PRX, PRXL2B, PSMD3, PSME3IP1, PSMG2, PSMG4, PSRC1, PTBP1, PTEN, PTGES2, PTGES3, PTMA, PTPA, PTPN18, PTPRF, PTTG1, PTTG2, PTTG3P, PVR, PWP1, PWWP3A, PXK, PXMP4,
PXN, PYGL, PYROXD1, QRSL1, QSER1, RAB23, RAB32, RAB5A, RAB8A, RAB8B, RABGGTB, RAC3, RACGAP1, RACK1, RAD1, RAD18, RAD21, RAD51, RAD51AP1, RAD51B, RAD51C, RAD51D, RAD54B, RAD54L, RADX,
RAN, RANBP1, RAP2A, RARS2, RASSF3, RBBP8, RBFA, RBIS, RBL1, RBM12, RBM14, RBM14-RBM4, RBM38, RBM7, RBMS1, RBMX, RBP7, RCAN3, RCC1, RCCD1, RECQL, RECQL4, REXO5, RFC1, RFC2,
RFC3, RFC4, RFC5, RFLNB, RFNG, RFWD3, RHNO1, RIBC2, RIF1, RIOK2, RLIM, RMI1, RMND1, RNASEH2A, RNASEH2B, RNASEH2C, RNF141, RNF166, RNF182, RNF220, RNF26, RNF34, RNF6, RNFT2, RNPEP,
RNPEPL1, RNPS1, RPA2, RPA3, RPF2, RPGRIP1L, RPL10A, RPL11, RPL12, RPL13, RPL15, RPL17, RPL18, RPL18A, RPL23, RPL24, RPL26, RPL26L1, RPL27, RPL29, RPL3, RPL31, RPL32, RPL34, RPL35A,
RPL36, RPL36A, RPL37, RPL37A, RPL37AP8, RPL38, RPL39, RPL39L, RPL5, RPL6, RPL7, RPL7A, RPL7L1, RPL8, RPL9, RPP25L, RPS10, RPS14, RPS15, RPS15A, RPS18, RPS2, RPS24, RPS26, RPS26P11,
RPS3, RPS3A, RPS4X, RPS6, RPS6KA3, RPS7, RPS8, RPS9, RPUSD1, RPUSD2, RRAGA, RRM1, RRM2, RRP15, RRP1B, RRP36, RRP7A, RRP7BP, RRP9, RRS1, RTCB, RTKN2, RTN4IP1, RTTN, RUMY1,
RUMY2, RUMY3, RUMY4, RUNDC3B, RUVBL1, RUVBL2, S100PBP, SAAL1, SAC3D1, SACK1D, SAE1, SAMD1, SAMD15, SAP30, SAPCD2, SASS6, SATB2, SAXO6, SAYSD1, SCFD2, SCLT1, SCOC, SCRN1, SCRN3, SDF2L1,
SDHAF3, SDHD, SEC11C, SEC13, SEPTIN5, SEPTIN7, SERBP1, SERPINA1, SERPINE1, SERTAD4, SESTD1, SET, SETSIP, SF3B3, SF3B4, SF3B5, SF3B6, SFPQ, SFR1, SFRP1, SFXN4, SGMS2, SGO1, SGO2, SH2D5,
SHCBP1, SHLD2, SHMT1, SHOC1, SHQ1, SIKE1, SIMC1, SIPA1L1, SIRAL1, SIRT1, SIVA1, SKA1, SKA3, SKI, SLBP, SLC16A10, SLC19A2, SLC25A10, SLC25A11, SLC25A15, SLC25A23, SLC25A25, SLC25A30, SLC25A39, SLC25A4,
SLC25A46, SLC25A5, SLC27A4, SLC29A1, SLC2A13, SLC35A4, SLC35F1, SLC39A10, SLC7A2, SLC8A1, SLCO4A1, SLF1, SLITRK5, SLX4IP, SMAD5, SMC2, SMC4, SMC6, SMCHD1, SMG1, SMG8, SMIM13, SMO, SMPD4, SMS,
SMTN, SNAP29, SNAPC1, SNRNP25, SNRNP48, SNRPA, SNRPA1, SNRPB, SNRPD1, SNRPD3, SNRPE, SNRPG, SNRPGP15, SNX10, SNX12, SNX18, SOAT1, SOCS5, SOX2, SPA17, SPAG5, SPATA33, SPC24, SPC25, SPDL1,
SPIN4, SPOPL, SPRTN, SREK1IP1, SRM, SRP68, SRPRB, SRRT, SRSF1, SRSF2, SRSF3, SRSF7, SSRP1, ST8SIA4, STAG3, STARD13, STARD5, STAT3, STEAP1, STEAP1B, STEAP2, STEAP3, STIL, STK25, STK26,
STMN1, STMN3, STRBP, STRIP2, STRN, STX17, STX2, SUCLG1, SUPT16H, SUSD5, SUV39H1, SUZ12, SYF2, SYNCRIP, TACC3, TAF6, TAF9B, TAFAZZIN, TARBP1, TARDBP, TBC1D1, TBC1D31, TBCA, TBCB, TBL2,
TCERG1, TCF12, TCF19, TCF24, TCF7, TCF7L2, TCOF1, TCP1, TCTN2, TDP1, TEDC1, TEDC2, TELO2, TEX15, TEX261, TFAM, TFB2M, TFDP1, TFDP3, TFRC, TGFA, THADA, THOC1, THOP1, THUMPD3,
TIA1, TICRR, TIMELESS, TIMM10, TIMM13, TIMM17A, TIMM17B, TIMM21, TIMM9, TIPIN, TK1, TLNRD1, TMCC3, TMED8, TMEM106B, TMEM123, TMEM138, TMEM14A, TMEM158, TMEM170A, TMEM183A, TMEM183BP, TMEM185B, TMEM200B, TMEM201,
TMEM218, TMEM245, TMEM64, TMEM87A, TMEM97, TMPO, TMSB10, TMTC4, TMX1, TMX4, TNNT1, TNRC6C, TOMM22, TOMM40, TONSL, TOP2A, TOPBP1, TOR1AIP1, TP73, TPM4, TPRKB, TPTEP2-CSNK1E, TPX2, TRAF2, TRAF5,
TRAIP, TRAPPC2, TRIM25, TRIM28, TRIM45, TRIM59, TRIM7, TRIP13, TRMT10C, TRMU, TRNAU1AP, TROAP, TSEN2, TSHZ3, TSKU, TSLIG3B, TSN, TTC12, TTC7B, TTF2, TTK, TTLL12, TTPA, TUBA1B, TUBA1C,
TUBB, TUBB4B, TUBB6, TUBG1, TUBGCP3, TUBGCP4, TXN, TXNDC17, TYMS, TYW1, TYW1B, U2AF2, UAP1, UBA6, UBASH3B, UBE2C, UBE2Q2, UBE2S, UBE2T, UBR7, UBTF, UBXN11, UCP2, UGCG, UGP2,
UMAD1, UMPS, UNG, UQCRC2, UQCRFS1, UQCRFS1P1, UQCRH, UQCRHL, URB2, URI1, USB1, USP1, USP12, USP13, USP14, UTP14A, UTP14C, UTP15, UTP20, UVSSA, UXT, VAC14, VAMP3, VAMP7, VANGL1,
VAPA, VAV2, VDAC3, VGF, VMA21, VPS26A, VRK1, WASHC4, WBP11, WDHD1, WDR45B, WDR5, WDR54, WDR62, WDR76, WDR82, WDR90, WNT16, WNT5B, WRAP53, WRN, WRNIP1, WWC2, WWOX, XPC,
XRCC2, XRCC3, XRCC5, XRN1, XRRA1, XTBD1, YARS2, YBX2, YEATS2, YEATS4, YIF1B, YPEL1, YRDC, YTHDC2, YWHAE, YY2, ZBTB12, ZBTB14, ZBTB33, ZC2HC1A, ZC3H14, ZC3H15, ZDHHC13, ZDHHC2, ZFP28,
ZFPM1, ZGRF1, ZIC2, ZIC5, ZIK1, ZKSCAN2, ZKSCAN5, ZMYM1, ZNF160, ZNF184, ZNF207, ZNF268, ZNF318, ZNF347, ZNF365, ZNF431, ZNF45, ZNF484, ZNF511, ZNF551, ZNF574, ZNF618, ZNF665, ZNF768, ZNF839,
ZNF880, ZNRF2, ZRANB2, ZWILCH, ZWINT, ZYG11A

Study: PMC5651844
